# negative regulation of proteolysis

Organism: Candida albicans SC5314
Source: Gene Ontology annotations
Aspect: biological process
Evidence codes: IMP mutant phenotype

Any process that stops, prevents, or reduces the frequency, rate or extent of the hydrolysis of a peptide bond or bonds within a protein.

Genes annotated directly (2):
- PMT1 (dolichyl-phosphate-mannose-protein mannosyltransferase): acts upstream of or within, IMP PMID:15470244
- PMT4 (dolichyl-phosphate-mannose-protein mannosyltransferase): acts upstream of or within, IMP PMID:15470244

Identifier: GO:0045861
Synonyms: down regulation of proteolysis; down-regulation of proteolysis; downregulation of proteolysis; negative regulation of peptidolysis
Parent terms: is a regulation of proteolysis; is a negative regulation of protein metabolic process
Regulates: negatively regulates proteolysis
